# Transforming growth factor beta1-type II receptor complex

Organism: Homo sapiens
Source: Enrichr library Jensen COMPARTMENTS
Set type: proteins located in a subcellular compartment
Resource: http://compartments.jensenlab.org/

Genes (25):
- ACVR1 (activin A receptor type 1)
- ACVR2A (activin A receptor type 2A)
- ATF2 (activating transcription factor 2)
- BMP6 (bone morphogenetic protein 6)
- CCL2 (C-C motif chemokine ligand 2)
- CMA1 (chymase 1)
- HAMP (hepcidin antimicrobial peptide)
- HFE (homeostatic iron regulator)
- ICAM1 (intercellular adhesion molecule 1)
- IGF2R (insulin like growth factor 2 receptor)
- ITGA1 (integrin subunit alpha 1)
- KCNN4 (potassium calcium-activated channel subfamily N member 4)
- MAPK14 (mitogen-activated protein kinase 14)
- POSTN (periostin)
- PRKCA (protein kinase C alpha)
- SERPINE1 (serpin family E member 1)
- SMAD2 (SMAD family member 2)
- SMAD3 (SMAD family member 3)
- SMAD4 (SMAD family member 4)
- SMAD7 (SMAD family member 7)
- TFR2 (transferrin receptor 2)
- TGFB1 (transforming growth factor beta 1)
- TGFBR1 (transforming growth factor beta receptor 1)
- TGFBR2 (transforming growth factor beta receptor 2)
- UTS2 (urotensin 2)
